nuclear type mitochondrial complex I deficiency 8
Caenorhabditis elegans, Alliance of Genome Resources disease annotations

A nuclear type mitochondrial complex I deficiency that has material basis in homozygous or compound heterozygous mutation in the NDUFS3 gene on chromosome 11p11.2.

Identifier: DOID:0112081
Synonyms: MC1DN8; NDUFS3-RELATED CONDITION
Parent terms: is a autosomal recessive disease; is a nuclear type mitochondrial complex I deficiency
Evidence codes: IEA electronic annotation

Associated genes (1):
- nuo-2 (NADH dehydrogenase): implicated via orthology, IEA based on NDUFS3 (Hsa)
